GO term: oxidoreductase activity, acting on the CH-OH group of donors, quinone or similar compound as acceptor
Species: Escherichia coli K-12
Database: Gene Ontology annotations
Description: Catalysis of an oxidation-reduction (redox) reaction in which a CH-OH group acts as a hydrogen or electron donor and reduces a quinone or a similar acceptor molecule.
Identifier: GO:0016901
Parent terms: is a oxidoreductase activity, acting on CH-OH group of donors
Child terms with annotated genes: glycerol-3-phosphate dehydrogenase (quinone) activity (4); quinoprotein glucose dehydrogenase activity (1); L-malate dehydrogenase (quinone) activity (1); (S)-2-hydroxyglutarate dehydrogenase (quinone) activity (1); (2R)-hydroxyacid dehydrogenase (quinone) activity (1)
Aspect: molecular function
Evidence codes: IDA direct assay; IEA electronic annotation

Genes annotated directly (3):
- dld (quinone-dependent D-lactate dehydrogenase): enables, IDA PMID:3013300; IEA
- lhgD (L-2-hydroxyglutarate dehydrogenase): enables, IEA
- yliI (aldose sugar dehydrogenase YliI): enables, IDA PMID:16864586

Further genes annotated to more specific terms (6):
- glpD (aerobic glycerol 3-phosphate dehydrogenase)
- glpA (anaerobic glycerol-3-phosphate dehydrogenase subunit A)
- mqo (malate:quinone oxidoreductase)
- glpC (anaerobic glycerol-3-phosphate dehydrogenase subunit C)
- gcd (quinoprotein glucose dehydrogenase)
- glpB (anaerobic glycerol-3-phosphate dehydrogenase subunit B)
